BRD8 (Homo sapiens): relations recorded in MSigDB transcription factor motif sets

BRD8 has its expression controlled by FOXF2; FOXO1; FOXO3; FOXO4; LEF1; MYB; NFE2L1; POU2F1; POU3F2; SOX9.